Gene set: TE-10
Species: Homo sapiens
Database: Harmonizome dataset COSMIC Cell Line Gene CNV Profiles
Description: A immortal human esophagus-derived cell line cell that has the characteristics: Human cell line derived from esophageal cancer. Highly differentiated squamous cell carcinoma. TKG0261(Deposited from Tohoku Univ.). (Cell Line Ontology, CLO_0051372)
Set type: cell line
Association: gene-cell line associations by copy number variation of gene across cell lines
Measurement: copy number variation by microarray

High copy number (1342):
TYMP, NCAPH2, CHKB, HDAC10, LMF2, MAPK12, ADM2, MAPK8IP2, SYCE3, CHKB-DT, ARSA, CIMAP1B, CPT1B, SCO2, CHKB-CPT1B, MIOX, KLHDC7B, MB, CHMP4A, NEDD8, NEDD8-MDP1, EFCAB6-AS1, NRL, EFCAB6, RABGGTA,
REC8, TM9SF1, HMOX1, IPO4, FITM1, APOL6, TGM1, DCAF11, EMC9, RNF31, GMPR2, MIR3909, MCM5, HMGXB4, TSSK4, MDP1, CPNE6, SULT4A1, DHRS4-AS1, TINF2, IRF9, PANX2, TOM1, PSME2, PSME1,
PCK2, MPPED1, LOC284912, RASD2, TRABD, TUBGCP6, SELENOO, MIR4707, PSMB5, MIR3667HG, C14orf119, ADCY4, RIPK3, CDH24, RBM23, OR4K13, ZNF33A, NFATC4, LOC100129055, OXA1L, NMT2, HSPA14, CEBPE, NSUN6, C14orf93,
IL17REL, HSD17B7P2, ACBD7, TRDMT1, PSMB11, JPH4, MLC1, OR11G2, ISX, MMP14, LTB4R, MEIG1, DHRS2, DHRS1, ST8SIA6, DCLRE1C, REM2, MIR4535, NOP9, HAUS4, ACIN1, RPP38, PPIAP30, ST8SIA6-AS1, ZNF37A,
MRPL52, RPP38-DT, SEPTIN7P9, CDNF, OR4K15, OR4K14, SUV39H2, KHNYN, PRMT5, AJUBA, ZNF438, ARL5B, STAM, VIM, LRP10, OLAH, CBLN3, CIDEB, TMEM236, FAM171A1, HACD1, ZNF25, MIR1265, NYNRIN, MOV10L1,
FAM107B, CARMIL3, AP1G2, CMA1, PIM3, LTB4R2, SDR39U1, ITGA8, OR4L1, TMEM253, MINDY3, CTSG, RPGRIP1, LOC100130992, ITGB1, ZNF219, ZFHX2, HNRNPC, LINC00641, RNASE11, RNASE10, RNASE12, SALL2, THTPA, EBLN1,
OR5AU1, PNP, MIR1915, ACBD5, CCDC7, ABHD4, PIP4P1, SLC7A8, SLC7A7, NGDN, ZBTB1, OR10G3, PPP1R36, MIR208B, PRPF18, MASTL, RNASE1, RNASE6, RNASE9, ANG, GAD2, YME1L1, SNORD126, TTC5, TEX21P,
RPPH1, CUBN, EDDM3A, EDDM3B, APEX1, RAB18, OR4K17, LRRC37A6P, SKIDA1, MYO3A, CCNB1IP1, PARP2, OR11H6, OR11H4, AKAP5, PTER, MTHFD1, OR4N5, RNASE4, KLHL33, GZMB, GZMH, C1QL3, OSGEP, PTCHD3,
OR6S1, DAD1, TOX4, METTL3, ZBTB25, FRMD4A, TEP1, HSPA2, SEPHS1, RSU1, BEND7, ZNF839, TEX22, PDSS1, MIR409, PPP1R13B, ABI1, IL25, CLBA1, XRCC3, CLMN, RIN3, PPP1R13B-DT, VESTAR, LYSET,
LGMN, MARK3, MIR485, MIR1185-2, RD3L, MIR376A2, MIR376A1, MOK, MTRNR2L7, KLC1, NRP1, TPPP2, ZFYVE21, LINC00523, CCDC197, MIR1193, MIR1197, CDCA4, MIR154, INF2, DDX24, TCL6, ZNF33BP1, THNSL1, SERPINA3,
SERPINA4, SERPINA5, SERPINA6, SERPINA9, ADSS1, APBB1IP, ITPK1-AS1, BCL2L2, OTUB2, MIR376C, MIR376B, MTPAP, MIR379, RNASE13, SUPT16H, ZBED4, ZNF248, GLRX5, SYNE3, MIR345, SNORD114-31, SNORD114-30, BRD1, UNC79, LOC90834,
CYP46A1, SNORD114-20, CMTM5, PIP4K2A, CREM, BAG5, FZD8, SNORD114-1, SNORD114-6, SNORD114-5, SNORD114-4, MIR494, SLC24A4, MIR337, HHIPL1, KIF26A, WARS1, MIR136, MIR134, ITPK1, MIR770, MIR4710, MIR410, PRIMA1, UBR7,
CCNK, LYZL2, PPP1R3E, HOMEZ, MIR665, MIR668, ALG12, MIR1247, CRELD2, WDR25, WDR20, SLC25A29, MIR208A, C14orf180, ANKRD30A, IFI27, COMMD3-BMI1, METTL17, PABPN1, PPP4R4, MAP3K8, SETD3, RNASE7, RNASE8, SPAG6,
FAM181A, EFS, MIR369, BEGAIN, CHD8, DIO3, BRF1, SNORD113-1, MIR541, TMEM121, SERPINA13P, NUDT14, YY1, DIO3OS, CRIP1, CRIP2, MTA1, EVL, RAB2B, TDRD9, EIF5, TNFAIP2, SLC39A2, MOAP1, CCDC85C,
ASPG, EML1, DICER1, CHGA, FAM238C, FAM238B, TCL1B, TCL1A, MIR3173, MIR5698, GSKIP, MIR889, SLC25A47, PACS2, ZBTB42, MIR411, MIR412, DICER1-AS1, DYNC1H1, AKT1, SNORD114-14, DEGS2, LINC00605, MIR539, MIR493,
MIR495, MIR496, ANKRD26, ATP5MJ, SERPINA12, SERPINA10, SERPINA11, SNORA28, C14orf132, TRMT61A, MIR300, JAG2, BCL2L2-PABPN1, ARHGEF40, GOLGA5, MIR381, MIR380, MIR382, NDRG2, ATG2B, LINC02914, SLC22A17, MIR323A, MIR323B, IFI27L1,
IFI27L2, MIR2392, MIR656, MIR655, MIR654, PPP2R5C, FAM238A, MEG3, MEG9, MEG8, MIR543, MIR758, CKB, CUL2, SNHG10, MIR1185-1, BMI1, MIR487B, MIR487A, MIR377, GJD4, TMEM179, EXOC3L4, GSC, GON7,
SNORD114-22, SNORD114-23, SNORD114-21, SNORD114-26, SNORD114-27, SNORD114-24, SNORD114-25, SNORD114-28, SNORD114-29, MIR299, PLD4, TEDC1, GPR132, COX8C, DLK1, SIVA1, MIR433, MIR432, MIR431, SNORD113-9, SNORD113-4, SNORD113-5, SNORD113-6, SNORD113-7, SNORD113-2,
SERPINA1, RTL1, CINP, HSP90AA1, ARMC3, BDKRB1, BDKRB2, ASB2, PAPOLA, SNORD8, SNORD9, COMMD3, MIR329-2, MIR329-1, LOC100499489, LINC00239, SNORD114-8, AHNAK2, MYH6, MYH7, CEP170B, BCL11B, AK7, FAM181A-AS1, MIR127,
SNORD114-9, SNORD114-3, SNORD114-2, SNORD114-7, COA8, SNORD114-19, SNORD114-18, SNORD114-13, SNORD114-12, SNORD114-11, SNORD114-10, SNORD114-17, SNORD114-16, SNORD114-15, BTBD7, BTBD6, GPR158-AS1, LINC01550, MIR4309, TECPR2, SEL1L, PTF1A, STON2, ARHGAP21, NEBL-AS1,
JCAD, ANKRD9, CCNY, GTF2A1, EIF2S1, TSHR, PALS1, DIO2, MIR4675, GARIN2, NEBL, GPR158, PLXDC2, ATP6V1D, PRTFDC1, RCOR1, C10orf67, MSRB2, PLEK2, ENKUR, CCDC196, TC2N, PTCHD3P1, FLRT2, GPR65,
LINC00911, LOC100129345, LYZL1, BAMBI, GALC, WAC, NDUFB1, MPP7, LINC00837, LINC00838, CPSF2, MIR5586, MKX, FBLN5, VRK1, PPP4R3A, ATXN3, TRIP11, WAC-AS1, ODAD2, CATSPERB, OTUD1, CALM1, FOXN3, EFCAB11,
GPR68, NRDE2, TDP1, SPATA7, ST6GAL1, LINC00642, ZC3H14, YDJC, KCNK13, KCNK10, DGKG, DGLUCY, TTC8, EML5, PSMC1, ADIPOQ, CCDC116, ADIPOQ-AS1, FOXN3-AS1, FOXN3-AS2, RPL39L, CCDC88C, TTC7B, SNORA11B, YPEL1,
SNORA81, PLTP, LYPD2, CTSA, SNORA4, TBCCD1, ZNF335, RFC4, SDF2L1, WFDC9, WFDC8, WFDC3, WFDC6, SLURP1, UBE2L3, PCIF1, MMP9, WFDC10B, WFDC10A, THEM6, LOC253573, AHSG, SPINT4, WFDC11, WFDC13,
MIR301B, HRG, RTP4, RTP1, ETV5, CRYGS, DNAJB11, PSCA, TRA2B, DNTTIP1, UBE2C, LYNX1, SPINT3, FETUB, SNORA79, EPPIN, ACOT8, EPPIN-WFDC6, EIF4A2, SNX21, ZSWIM1, ZSWIM3, PPIL2, MIR130B, LOC100288181,
LY6D, LY6K, SPATA25, NMRAL2P, MASP1, NEURL2, SNORD2, TNNC2, JRK, RBPJL, GML, WFDC2, MATN4, PARL, SYS1, IGF2BP2, ABCC5-AS1, DBNDD2, SDC4, TP53TG5, CLCN2, SENP2, FAM131A, LIPH, CYP11B1,
ABCC5, PIGT, CHRD, THPO, IGF2BP2-AS1, POLR2H, TMEM41A, SYS1-DBNDD2, HTR3D, MAP6D1, ALG3, LY6S-AS1, CDH22, LY6E-DT, NCOA5, ZNF334, SLC35H1, DVL3, MAP3K13, PSMD2, YEATS2, PI4KAP2, FAM86C1P, MAGEF1, ECE2,
CAMK2N2, EPHB3, KLHL24, EIF4G1, ABCF3, TMEM191C, EHHADH, ELMO2, MKRN7P, VWA5B2, EIF2B5, PTPRT, AP2M1, CD40, SLPI, SLC12A5, ALG1L9P, HTR3E, HTR3C, EHHADH-AS1, LY6E, MIR1224, CDC42P3, DEFB108B, PI3,
WFDC5, KCNS1, KLHL6, SLC13A3, SEMG1, SEMG2, STK4-DT, SNORD66, C3orf70, WFDC12, SLC2A10, HIC2, RIMBP3C, OCSTAMP, POM121L8P, STK4, TP53RK, MIR3616, SCARNA15, LY6H, SNHG33, MIR3165, MIR646HG, CDH26, RNF121,
PREX1, LOC100129216, PPP1R3D, IL18BP, SGK2, NUMA1, MIR4533, B3GNT5, VPS8, MIR1257, LRTOMT, LINC00494, SRSF6, SYCP2, LOC100133315, GGT2P, TOMM34, FAM217B, L3MBTL1, POM121L7P, PHACTR3, MCCC1, NCOA3, YWHAB, SCARF2,
RIMS4, PTGIS, OSER1-DT, TAF4, JPH2, LAMP3, PABPC1L, LOC100131496, OSER1, KCNK15, GTSF1L, KLHL22, IFT52, R3HDML, EYA2, MED15, CCN5, ADA, LOC100506384, MYBL2, BCRP2, MCF2L2, ZMYND8, POM121L4P, SPATA2,
LINC01620, P2RX6P, SULF2, PEDS1-UBE2V1, SERPIND1, B4GALT5, PEDS1, SLC7A4, FITM2, GDAP1L1, SNAI1, TTPAL, RNF114, SNAP29, UBE2V1, DCUN1D1, TMEM191A, ATP11B, MIR3646, HNF4A, SLC9A8, TOX2, PI4KA, CRKL, P2RX6,
PKIG, SERINC3, LZTR1, CEBPB, KRTAP5-11, MRPL47, LRRC74BNL, KRTAP5-7, KRTAP5-8, KRTAP5-9, NDUFB5, USP13, AIFM3, THAP7, CDH4, THAP7-AS1, ACTL6A, PEX5L, NADSYN1, MIR645, CHRAC1, DPM1, KRTAP5-10, BCAS4, MFN1,
GNB4, PARD6B, KCNMB3, MOCS3, KCNG1, ZNF639, DENND3, FXR1, FLJ46066, TTC14, DNAJC19, ADNP, FLJ42102, AGO2, CCDC39, RIPOR3, ZMAT3, DHCR7, MIR3194, SALL4, KCNK9, PTPN1, KCNMB2, ATP9A, PIK3CA,
TRAPPC9, NFATC2, PTK2, IGHMBP2, MRPL21, COL22A1, MRGPRD, ZFP64, MRGPRF, FAM135B, MIR30D, MIR30B, DOK5, ZFAT-AS1, CYP24A1, RAD21, RAD21-AS1, TSHZ2, LOC286094, MIR3610, KHDRBS3, UTP23, ST3GAL1, MIR4756, AARD,
SUMO1P1, ZNF217, BCAS1, EIF3H, PFDN4, ZFAT, SHANK2-AS3, MIR3664, SRD5A1, NSUN2, LRRC14B, PLEKHG4B, AHRR, MIR4635, EXOC3-AS1, LOC100506688, PDCD6, MIR4457, CLPTM1L, SDHA, IRX4, IRX2, NKD2, LINC00536, IRX2-DT,
SLC12A7, CCDC127, UBE2QL1, HHLA1, MIR4454, MIR4456, SLC9A3-OT1, CEP72, MED30, LINC02145, EXOC3, TPPP, TPCN2, MED10, SLC30A8, MIR4277, LOC100996325, SLC6A19, NDUFS6, SLC9A3, MRPL36, TRIP13, LPCAT1, LOC728613, CFAP90,
IRX1, ADAMTS16, EFR3A, OC90, TERT, COLEC10, SLC6A3, MAL2, SLC6A18, SDHAP3, TNFRSF11B, ANKRD33B, DSCC1, CCN3, TAF2, SAMD12-AS1, MTRR, CCT5, CMBL, MARCHF6, ATPSCKMT, ENPP2, ZDHHC11, DAP, ROPN1L-AS1,
FASTKD3, ROPN1L, ASAP1-IT1, MIR4636, EXT1, DROSHA, BASP1-AS1, C5orf22, MIR4458, TARS1, MIR5194, LOC729506, MARCHF11, SNORD123, BASP1, ZNF622, ASAP1, CARD6, TTC33, NPR3, RPL37, RETREG1, CYRIB, PRKAA1, LOC100506548,
SEMA5A, TAS2R1, RXFP3, LOC340113, SUB1, SNORD72, ADCY8, LOC401177, AMACR, MYO10, MROH2B, PTGER4, PLCXD3, SLC45A2, C1QTNF3, C7, GSDMC, MIR4637, MIR3650, SPEF2, RICTOR, LOC100130744, NUP155, DAB2, GDNF-AS1,
ZHX2, WDR70, EGFLAM-AS4, EGFLAM-AS2, DNAH5, CPLANE1, ANKH, DERL1, SACK1A-AS1, GDNF, OTULINL, SACK1A, EGFLAM, FYB1, C9, C6, SAMD12, IL7R, LIFR, SLC1A3, LOC100506639, CAPSL, NIPBL, HMGCS1, ZBTB35,
CCL28, GHR, ANXA2R, OSMR, LOC646719, C8orf76, OXCT1, LOC648987, FBXO4, LOC153684, TRIO, RIMOC1, DEPTOR, LOC100132356, MIR4663, RANBP3L, TMEM267, SELENOP, CCDC152, UGT3A2, UGT3A1, SKP2, PAIP1, MIR580, C5orf34,
RNF139, LMBRD2, FBXL7, KLHL38, HAS2-AS1, AGXT2, ATAD2, NTAQ1, FBXO32, ZHX1, DNAJC21, RAD1, PRLR, HAS2, SNTB1, MTBP, TYW2, RAI14, TTC23L, BRIX1, TMEM65, NDUFB9, NNT, ANXA13, MTSS1,
TATDN1, COL14A1, FAM91A1, MRPL13, FER1L6-AS1, FADD, SNORA31, ZNF572, MIR548K, WASHC5, SQLE, PPFIA1, FER1L6, MYEOV, LOC340107, CTTN, FGF3, NSMCE2, ANO1, FGF4, TRIB1, CCDC26, FGF19, CCND1, LTO1,
LINC00861, SNORA25, LRATD2, PPP6R2, DENND6B, PLXNB2, SHANK3, MAPK11, SBF1, RPL23AP82, RABL2B, ACR, DHRS4L2, DHRS4, TRDC, GRK3, LINC00898, APOL5, RBFOX2, TBC1D22A, TRAV20, DHRS4L1, CRYBB2P1, TOM1L2, ZEB1,
LLGL1, RAI1, MIR33B, TAFA5, MRC1, SLC39A12, SREBF1, SMCR5, CACNB2, FLII, EPC1, PEMT, ZEB1-AS1, ALKBH5, ARHGAP12, MYO18B, KIF5B, TRAC, KRT16P1, USP32P1, FBXW10B, MIR1288, ZNF624, LRP5L, UBB,
KRT16P2, OR10G2, OR4E2, CENPV, TRIM48, TRPV2, DNAJC1, SNORD49B, TNFRSF13B, ZNF287, FAM106C, CCDC144A, MPRIP, SNORD49A, MYO15A, PLD6, COPS3, EVPLL, CRYBB2, CRYBB3, DRC3, TBC1D26, FUT8, SHMT1, FLCN,
MED9, RNASE3, ZNF286A, GID4, NT5M, DRG2, MEIS3P1, IGLL3P, SMCR8, ATPAF2, MLLT10, CDRT15P2, TOP3A, RASD1, FUT8-AS1, TRD, TRA, TRAV12-1, TRIM16, SYNE2, TRAF3, RNASE2, RNASE2CP, PIGL, TRIM51HP,
AMN, OR4A16, OR4A15, TBC1D28, RHOJ, ZNF286B, LOC100128531, FOXO3B, GPHB5, LHFPL7, TOP1P2, SGPP1, KIAA1671, WDR89, PPP2R5E, SGSM1, ESR2, PIWIL3, CDC42BPB, TRIM16L, ELK2AP, NCOR1, MIR938, MIR604, CEP128,
PROS1, ARL13B, TTC19, CDRT4, CDRT7, MIR4731, DHFR2, NSUN3, DIO2-AS1, OR4C15, OR4C16, TVP23C-CDRT4, ZSWIM7, TVP23C, TVP23B, FBXW10, GPHN, ADORA2B, STX19, PRPSAP2, KIAA1217, SVIL, TEKT3, NRXN3, MIR603,
PMP22, PARD3, LINC00221, UTS2B, MAPK1, PTPN21, LINC01148, RPS6KA5, OSTN, KNG1, PCAT1, SNORD65, GMNC, SNAR-I, BCL6, SST, RTP2, LOC100131635, TMEM207, IL1RAP, P3H2, MIR944, TPRG1-AS2, CLDN1, CLDN16,
CYP11B2, TP63, MIR1206, LPP-AS2, FLJ42393, TPRG1, LPP, SNORA63, SCARNA20, BCR, MIR1207, MIR1205, MIR1208, OR4M1, OR4Q3, OR4K5, OR4K1, OR4K2, OR4N2, LINC02912, SOX2-OT, SOX2, CCAT1, NDRG1, POU5F1B,
SLA, CCN4, MIR4278, TENT4A, HPYR1, DNAAF11, BRD9, LOC442132, PHF20L1, ADCY2, TMEM71, SHANK2-AS1, TRPS1, TG, KCNQ3, ZFR, MIR4279, MTMR12, ADAMTS12, LOC285692, PDZD2, GOLPH3, CTNND2, SNORA40, LSP1P3,
CDH6, PRDM9, CDH10, SHANK2, CDH9, GUSBP1, CDH12, CDH18, IGHG1, IGHE, IGHD, ADAM6, FAM30A, LINC00226, SNORD112, MIR1204, PVT1

Low copy number (19):
ZNF14, HEATR4, LINC00630, TGIF2LX, ACOT1, OR2T11, OR2T10, IZUMO3, IFNA22P, IFNA5, KLHL9, ELAVL2, IFNA6, IFNA13, IFNA2, IFNA8, IFNA1, BTNL3, IFNE
